Gene list: PARENTAL LONGEVITY (FATHERS AGE AT DEATH)
Species: Homo sapiens
Database: Enrichr library GWAS Catalog 2025
Set type: genes mapped to variants associated with a trait
Resource: https://www.ebi.ac.uk/gwas

Genes (9):
- SH2B3 (SH2B adaptor protein 3)
- ATXN2 (ataxin 2)
- WAPL (WAPL cohesin release factor)
- CHRNA5 (cholinergic receptor nicotinic alpha 5 subunit)
- SRRM3 (serine/arginine repetitive matrix 3)
- LPA (lipoprotein(a))
- CDKN2A (cyclin dependent kinase inhibitor 2A)
- CDKN2B (cyclin dependent kinase inhibitor 2B)
- APOE (apolipoprotein E)
